Bone cancer
Homo sapiens, Enrichr library Rare Diseases GeneRIF Gene Lists

Set type: genes associated with a disease
Resource: https://www.ncbi.nlm.nih.gov/gene/about-generif

Genes (393):
ABCB1, ABCC1, ACKR5, ACP1, ADA2, ADAMTS3, AGTR1, AKT1, ALDOA, ALK, ANGPT1, ANGPT2, AR, ARL2, ARPC1B, ASXL1, ATF4, ATM, AZGP1, BAG3, BAMBI, BAP1, BBC3, BCL2, BCL2L11,
BCOR, BDNF, BGN, BMP1, BMP2, BMP4, BMP7, BMPR1A, BMPR1B, BRCA1, BSG, BST2, BTK, CADM4, CALN1, CASC2, CASC8, CCAT2, CCL5, CCN1, CCNB3, CCR1, CCR5, CD163, CD24,
CD274, CD44, CD68, CD86, CDC73, CDK14, CDKN2A, CEACAM1, CEBPA, CERNA2, CKS1B, CNMD, CPNE1, CRNDE, CRP, CST3, CT55, CTHRC1, CTLA4, CTNNB1, CTSK, CXCL12, CXCR4, CYP26A1, CYP2B6,
DAB2IP, DCC, DDIT3, DDR1, DEK, DKK1, DKK3, DPT, E2F1, E2F2, E2F3, ECT2, EGFR, EHMT2, ENO2, EPHA2, ERBB2, ERBB4, ERCC6L2, ESR1, ESR2, ETS1, ETV4, ETV6, EWSR1,
EZH2, EZR, F2RL1, FANCB, FANCM, FCGR2A, FGFR3, FLT1, FLT3, FLT3LG, FNDC5, FOXP2, FRS2, FRZB, FSTL1, GALNT14, GAS5, GDF11, GDF2, GLI2, GNAS, GPNMB, GPR39, GREM1, GRHL1,
GRHL3, GSK3B, H19, H2AX, H3-3A, H3-3B, HAMP, HIF1A, HLA-DRB1, HMGB1, HNF1A-AS1, HOTTIP, HOXA1, HOXA13, HSPA5, HSPG2, HYAL2, IDH1, IDH2, IFNG, IGF1, IKZF1, IL10, IL17A, IL1A,
IL1B, IL6, IL6R, INPPL1, IQGAP3, ITGA4, ITGA5, ITGA9, ITGB1, ITGB3, JAM3, KIR2DL5A, KIR2DS3, KIR2DS4, KMT2A, KMT2C, KMT2D, LAMP3, LDLR, LGALS3, LIN28A, LMNA, LMO3, LPL, LRP6,
LUCAT1, LYST, MACF1, MALAT1, MAP3K7, MAPK1, MDK, MDM2, MED27, MEG3, MET, METTL3, MFAP5, MIR107, MIR124-1, MIR125A, MIR125B1, MIR127, MIR129-1, MIR129-2, MIR132, MIR133A1, MIR133A2, MIR133B, MIR136,
MIR139, MIR141, MIR142, MIR144, MIR152, MIR155, MIR15A, MIR181A1, MIR181A2, MIR183, MIR186, MIR187, MIR18A, MIR190B, MIR193A, MIR194-1, MIR194-2, MIR195, MIR19A, MIR200B, MIR200C, MIR203A, MIR204, MIR205, MIR206,
MIR20A, MIR21, MIR210, MIR214, MIR216A, MIR22, MIR221, MIR25, MIR27A, MIR300, MIR30A, MIR30C1, MIR31, MIR31HG, MIR324, MIR326, MIR328, MIR330, MIR34A, MIR367, MIR375, MIR381, MIR448, MIR449A, MIR491,
MIR497, MIR503, MIR505, MIR542, MIR564, MIR577, MIR598, MIR613, MIR624, MIR625, MIR643, MIR675, MIR876, MIR95, MIR96, MMP9, MN1, MRGPRX3, MTDH, MTHFR, MUC1, MUC5B, MUCL3, MYC, MYD88,
NAMPT, NAPRT, NCAM1, NCR3, NCR3LG1, NDRG1, NDUFA13, NEAT1, NF2, NFE2L2, NFKB1, NKD1, NKX2-2, NNT-AS1, NOB1, NOG, NOTCH1, NOTCH2, NPY1R, NSD3, NUP214, OR51E2, PAX6, PDCD1, PDCD6,
PDIA6, PGK1, PKM, PLAC8, POSTN, PPARGC1A, PPP2R2C, PRAME, PTEN, PTGS2, PTH1R, PTK2, PTTG1, RAC1, RARA, REG3A, RET, RHOU, ROCK1, RPS6KA3, RSF1, RUNX1, RUNX2, S100A4, S100A9,
SDC1, SF3B1, SHH, SIM2, SIRT6, SLC34A2, SLC7A11, SMAD1, SMAD2, SMARCB1, SMURF1, SNAI1, SNHG1, SNHG12, SOCS1, SOX2, SOX2-OT, SOX3, SOX4, SOX6, SOX9, SP1, SP7, SPDEF, SPI1,
SPOCD1, SPP1, SPRY4, SQSTM1, SRC, SRP54, STAT1, STAT3, STK35, TACR3, TBX21, TBXAS1, TBXT, TCL1A, TDG, TERT, TET1, TET2, TGFB1, TGFBI, THRAP3, TMPRSS6, TNC, TNFRSF11A, TNFRSF11B,
TNFSF11, TP53, TP53BP1, TP53COR1, TRAF6, TSPAN1, TUG1, TWIST1, UBE2V1, UCA1, VCAM1, VCP, VEGFA, VEGFC, YAP1, YWHAZ, ZBTB4, ZEB1
